GO term: negative regulation of glomerular mesangial cell proliferation
Species: Sus scrofa
Database: Gene Ontology annotations
Description: Any process that decreases the frequency, rate or extent of glomerular mesangial cell proliferation.
Identifier: GO:0072125
Parent terms: is a regulation of glomerular mesangial cell proliferation; is a negative regulation of cell proliferation involved in kidney development
Regulates: negatively regulates glomerular mesangial cell proliferation
Child terms with annotated genes: negative regulation of metanephric glomerular mesangial cell proliferation (1)
Aspect: biological process
Evidence codes: IEA electronic annotation

Genes annotated directly (1):
- BMP7 (bone morphogenetic protein 7): involved in, IEA

Further genes annotated to more specific terms (1):
WT1
